Organism: Homo sapiens
Source: ChEA3 tissue library, innate immunity
Content: genes co-expressed with the factor in samples of this tissue

Co-expressed genes (300):
MTND3P22, CTA-246H3.8, BRI3BP, NUP155, SLFN13, RP11-118H4.3, TMPOP2, MYBPH, TCL1A, SPATA16, MTND2P4, AC005682.6, RP11-652G5.1, OR4N2, AC133551.1, KMT5AP1, TP53TG3F, MNX1, RP11-465I4.3, IGHV1OR21-1, CTC-559E9.9, MED15P6, OR4F15, HMGCS2, LRRC37A14P,
MRPL45P1, RP11-468N14.4, OR5H1, PRAC2, RBBP8NL, RP5-1193P9.2, TCL1B, RBMY1HP, CRISP1, OR51A9P, PHKG1P2, CTD-2526L21.3, SLC9B1P2, OR10K1, RP11-1217F2.21, PROP1, AMMECR1LP1, OR56A7P, AC005033.6, RBMY2QP, AP000403.3, AC138472.4, RP11-614F17.1, FTLP13, AC079355.1,
OR51A3P, RP11-304C16.2, RBMY2YP, AL591704.9, RBMY2KP, SLC25A1P4, KRTAP12-1, AC000374.1, USP9YP25, RP11-315O8.1, IL6RP1, RFPL4AP7, OR14I1, CHRM1, SLC22A7, RP11-304C16.3, RP11-459D22.1, CTAGE13P, PHKBP2, FEM1AP3, YPEL5P3, CT47A11, AC136612.1, FAM90A28P, RP11-12L8.2,
IFITM5, RP11-356O22.4, HNRNPA1P69, XXYAC-YR12DB5.1, MOB1AP1, RP11-344A7.1, SEPTIN10P1, COX7A2P2, AC092642.1, CHRNB3, FTH1P6, TRIAP1P1, POU5F1P7, KRTAP29-1, RP11-626K17.5, RP11-355K23B.1, IGKV3-25, RPSAP35, MARK2P5, GIMD1, IGHVIII-47-1, PNPLA4P1, OFD1P9Y, OR52E3P, CTD-2230M5.1,
RP11-698E18.1, RP11-654F3.1, NDUFA12P1, CYCTP, RP11-180I4.1, RP11-361A23.2, CTC-499B15.1, RP11-359P18.6, RP11-513O17.1, RP11-1072N2.4, RP11-401F2.2, OR1AA1P, TUBA8, RP11-815J4.5, IGLL1, OR4K12P, RP11-321E2.12, SIGLEC28P, RP1-81D8.5, RP11-53M11.5, FEZF1, GLT1D1, RP11-1217F2.9, TSPY14P, RUMY3,
C2orf69P2, NF1P10, RP11-163O19.3, AC002542.2, RP11-485B17.9, DDX43P2, SIGLEC29P, KRTAP12-3, RP11-480G7.3, RP4-785J1.1, CFHR5, LRRC34P1, RP11-536C10.14, NLRP6, CGB2, TRIML1, ADH1A, RP11-374I15.1, RP11-69I13.1, MTND2P30, RP11-252O18.3, MTCO3P24, SNX18P7, TPSG1, RBMY2OP,
RP11-68D16.1, MTCO2P19, SF3B3, MTND1P22, AP000563.2, GPATCH11P1, MCM4, XPO4, ZNF619P1, RP11-1O7.1, RP11-640I15.2, RP11-567B20.2, OR7E104P, RP11-483E23.3, LDHBP3, RP11-87O11.1, OR4C11, HIGD1AP8, SPMIP7, OR5G4P, NKD2, RP11-182N22.7, OPN1MW3, RP11-1180F24.1, C6,
AC005008.3, RP11-738O11.13, CDC27, AC092580.1, CA7, OR5J2, CTB-60B18.15, RP11-52B19.8, CDC25A, SLC35G3, SLC25A1P2, RP11-165D20.1, OR56B4, RP11-459D20.1, ZYG11AP1, IFNL4, RP4-808O4.2, OR2U1P, TIMELESS, UBQLN3, OR7E83P, XKRYP6, CTB-118P15.3, OR4T1P, GC,
RP11-44I10.5, MBD3L5, YTHDF1P1, GINS1, MAP1LC3P, IL20RA, DTL, OR1E3, RP11-339A11.1, PSMC1P13, INTS6P1, FABP5P13, ATAD2, GARS1P1, HMGB1P47, RBMX2P5, RP3-323B6.1, HPDL, CTD-2119L1.1, AGGF1P9, OR2T7, SHISA6, CDIPTOSP, FAM90A15, BCLAF1P2,
PBK, MAPKAPK5P1, RFWD3, DUXAP11, CDC6, GS1-164F24.1, VHLL, SAGE2P, ADAMTS18, OR2A25, HOXA7, RP13-379L11.3, OR13C7, OR4D2, TERF1P1, RPL21P50, AP000567.27, MTA2, SNAI1P1, RP11-32D4.1, MTND3P1, LA16C-2F2.5, RPL5P25, RP11-402P6.2, AGXT2,
UTP20, RP11-350E12.6, RP11-571I18.2, HOXB4, RP11-146F11.2, ANKRD30A, RPL23AP39, CTD-2526A2.6, RP11-325P15.1, AF277315.19, FAM111B, GAS2, OTOR, OR7E10P, OR2A15P, FAM81A, C12orf75, HMGA1P8, GTSF1, PGAM5, MCM8, RP11-520B13.8, SRPK1, ANAPC7, RP11-1217F2.17,
LIPK, METAP1D, BRCA1, RP11-403N16.5, RPL36AP35, RAD54L, OR4A2P, TFDP1, CR392000.1, NUP160, PGGHG, CTC-431G16.3, OFD1P6Y, BPIFB5P, TSPY8, MTND2P31, SKA3, CYB5B, VARS1, TDRD1, KNTC1, CTD-2014N11.3, OR10J6P, DDX19A, U66059.29

Transcription factor: NR1I2 (nuclear receptor subfamily 1 group I member 2)
